Gene list: PHF3
Species: Homo sapiens
Database: Harmonizome dataset Pathway Commons Protein-Protein Interactions
Description: PHD finger protein 3. This gene encodes a member of a PHD finger-containing gene family. This gene may function as a transcription factor and may be involved in glioblastomas development. Alternative splicing results in multiple transcript variants. [provided by RefSeq, Mar 2014] (NCBI Entrez Gene Database, 23469)
Link: http://www.ncbi.nlm.nih.gov/gene/23469
Set type: interacting protein
Association: protein-protein associations from low-throughput or high-throughput protein-protein interaction data
Measurement: association by data aggregation

Genes (194):
HNRNPA2B1, U2AF1, SF3B1, LSM14A, FUS, PTBP3, RPL36A, TRMT112, HNRNPD, EIF4H, RPS10, DDX1, RPS14, MAPK3, MAPK1, BUD31, HNRNPL, HNRNPDL, EIF3K, RPL35, RBM3, RPS28, LRPPRC, RBMX, HNRNPAB,
EIF3G, HECW2, RPL17, ELAVL1, ARHGEF2, RNMT, CSTF3, SYNCRIP, RPL37, RPS13, NONO, G3BP1, DHPS, RPSA, PRRC2C, RBM39, SFPQ, SNRPD1, NUCLEOLIN, POLD3, RPS26, RPS17, RPL23A, ILF3, EIF3F,
HNRNPA1, SF3B3, PRKDC, MTHFD1L, DDX6, FXR1, RFC4, RPS25, POLDIP3, HNRNPA0, SRP9, DDX17, POLD1, TIAL1, SNRPB2, RPS29, RECQL, PABPC1, RPS18, RPS9, PABPN1, HSD17B4, HDLBP, FUBP1, DDX3X,
EIF3M, CSDE1, SRSF2, MPO, USP10, EIF3L, RPS15A, PRRC2A, RPS11, DIS3, GTF2I, XRCC5, MAP1S, RPS2, PTBP1, UBC, EIF3E, RPS12, RBM27, RPL27A, ERH, SLIRP, SRSF7, EIF4G1, HNRNPK,
TIA1, HNRNPU, THRAP3, LSM12, CCAR1, UBAP2L, RASAL3, RPS8, ALYREF, NR3C1, TEK, RPL31, RPS23, EIF3C, POLD2, G3BP2, RTRAF, EWSR1, KCNAB1, EIF3I, CIRBP, SNRPD2, SRSF3, XRCC6, DDX5,
PSPC1, TUBB, RPL23, EIF4B, CAPRIN1, EIF3A, SHMT2, KHDRBS1, PARP1, DBR1, PHB1, STRAP, KHSRP, SRP14, XAB2, SUB1, KCNAB2, RBM10, RPS4X, RPL24, RPS7, PNO1, EIF3D, RPL26, DHX9,
MARK3, SSBP1, KPNA2, MAP4, HSPA8, KIFC1, MARK2, EIF3B, RPS24, BMI1, HNRNPA3, SCAF11, RPL22, FUBP3, HNRNPLL, DHX15, MTDH, PCBP1, RPS6KA2, H1-2, RBM14, SRSF1, RPS3A, SNRNP200, U2AF2,
RPS21, RBM22, EIF3H, YTHDF2, RPS6, TAF15, SIRT7, RPS3, RPS27, RPL38, CKAP5, HNRNPR, ILF2, SERBP1, SND1, DAZAP1, MSH2, LARP4B, MATR3
